Organism: Homo sapiens
Source: miEAA, miRTarBase mature

microRNAs (17):
- hsa-miR-133a-3p
- hsa-miR-133b
- hsa-miR-204-5p
- hsa-miR-211-5p
- hsa-miR-3161
- hsa-miR-335-5p
- hsa-miR-4446-5p
- hsa-miR-4755-5p
- hsa-miR-5006-3p
- hsa-miR-599
- hsa-miR-623
- hsa-miR-627-3p
- hsa-miR-6816-3p
- hsa-miR-6832-3p
- hsa-miR-6843-3p
- hsa-miR-6848-3p
- hsa-miR-8080

microRNA set: C17orf64
